ribonuclease H2 complex
Canis lupus familiaris, Gene Ontology annotations

A protein complex that possesses ribonuclease H activity, in which the catalytic subunit is a member of the RNase H2 (or HII) class. For example, in Saccharomyces the complex contains Rnh201p, Rnh202p and Rnh203p.

Identifier: GO:0032299
Synonyms: RNase H2 complex
Parent terms: is a intracellular protein-containing complex; is a catalytic complex
Aspect: cellular component
Evidence codes: IBA biological aspect of ancestor; IEA electronic annotation

Genes annotated directly (3):
- RNASEH2A (ribonuclease H2 subunit A): part of, IEA
- RNASEH2B (ribonuclease H2 subunit B): part of, IEA
- RNASEH2C (ribonuclease H2 subunit C): part of, IEA; IBA
